Meckel syndrome, type 9
Homo sapiens, GenCC gene-disease validity submissions

Identifier: MONDO:0013630

Genes (1):
- B9D1 (B9 domain containing 1): moderate (autosomal recessive, Genomics England PanelApp); strong (autosomal recessive, G2P) PMID:21493627
